Organism: Caenorhabditis elegans
Source: Gene Ontology annotations
Aspect: biological process
Evidence codes: IGI genetic interaction; IMP mutant phenotype

Genes annotated directly (11):
- ceh-17 (Homeobox protein ceh-17): involved in, IMP PMID:10887091
- daf-11 (Receptor-type guanylate cyclase daf-11;guanylate cyclase): involved in, IMP PMID:9486798
- sad-1 (Serine/threonine kinase SAD-1): involved in, IMP PMID:11182085
- swan-1 (WD_REPEATS_REGION domain-containing protein): involved in, IGI with rac-2 PMID:16980389
- tax-2 (Cyclic nucleotide-binding domain-containing protein): involved in, IMP PMID:9486798
- tax-4 (Cyclic nucleotide-gated channel): involved in, IMP PMID:9486798
- ttx-3 (LIM/homeobox protein ttx-3): involved in, IMP PMID:11493519
- unc-104 (Kinesin-like protein unc-104): involved in, IMP PMID:1710172
- unc-51 (Serine/threonine-protein kinase unc-51): involved in, IMP PMID:7958904
- unc-69 (Short coiled-coil protein;Short coiled-coil protein homolog): involved in, IMP PMID:16725058
- unc-76 (MitMem_reg domain-containing protein;UNC-76): involved in, IMP PMID:16725058; IMP PMID:9096408

Further genes annotated to more specific terms (27):
- mek-1 (Dual specificity mitogen-activated protein kinase kinase mek-1)
- efa-6 (Exchange factor for Arf-6)
- glo-4 (X-linked retinitis pigmentosa GTPase regulator homolog)
- mkk-4 (MAP kinase kinase mkk-4)
- ima-3 (Importin subunit alpha-3)
- zag-1 (Zinc finger E-box-binding homeobox protein zag-1)
- mig-32 (Polycomb group RING finger protein 3 homolog mig-32)
- unc-119 (Protein unc-119)
- rpm-1 (E3 ubiquitin-protein ligase rpm-1)
- vhp-1 (Tyrosine-protein phosphatase vhp-1;protein-tyrosine-phosphatase)
- unc-40 (Netrin receptor unc-40)
- clec-38 (C-type lectin domain-containing protein 38)
- crml-1 (CARMIL pleckstrin homology domain-containing protein)
- mak-2 (MAP kinase-activated protein kinase mak-2)
- ets-4 (Transcription factor ets-4)
- cebp-1 (CCAAT/enhancer-binding protein homolog 1)
- pmk-3 (Mitogen-activated protein kinase pmk-3;mitogen-activated protein kinase)
- let-756 (Protein let-756)
- rig-6 (Contactin rig-6)
- mlk-1 (Mitogen-activated protein kinase kinase kinase mlk-1)
- slt-1 (Slit homolog 1 protein)
- unc-53 (Adapter protein unc-53;Calponin-homology (CH) domain-containing protein)
- unc-5 (Netrin receptor unc-5)
- ppm-2 (putative protein phosphatase 2C T23F11.1)
- hlh-3 (Helix-loop-helix protein 3)
- fsn-1 (F-box/SPRY domain-containing protein 1)
- dlk-1 (Mitogen-activated protein kinase kinase kinase dlk-1)

GO term: regulation of axon extension
Any process that modulates the rate, direction or extent of axon extension.
Identifier: GO:0030516
Parent terms: is a regulation of developmental growth; is a regulation of extent of cell growth
Regulates: regulates axon extension
Child terms with annotated genes: negative regulation of axon extension (10); positive regulation of axon extension (13); regulation of axon extension involved in axon guidance (14)
